cysteine synthase activity (GO:0004124)
Homo sapiens, miEAA, GO Annotations indirect mature

microRNAs (92):
hsa-miR-106b-3p hsa-miR-1202 hsa-miR-1227-3p hsa-miR-1271-3p hsa-miR-129-5p hsa-miR-1343-3p hsa-miR-1343-5p hsa-miR-149-3p hsa-miR-149-5p hsa-miR-16-2-3p hsa-miR-193b-3p hsa-miR-195-3p hsa-miR-214-5p hsa-miR-3127-3p hsa-miR-3145-5p hsa-miR-3150a-3p hsa-miR-3175 hsa-miR-3190-5p hsa-miR-323b-3p hsa-miR-324-5p hsa-miR-3672 hsa-miR-3689d hsa-miR-377-5p hsa-miR-3926 hsa-miR-3972
hsa-miR-4267 hsa-miR-4421 hsa-miR-4453 hsa-miR-4537 hsa-miR-4538 hsa-miR-455-3p hsa-miR-4667-5p hsa-miR-4700-5p hsa-miR-4713-5p hsa-miR-4722-5p hsa-miR-4728-5p hsa-miR-4755-3p hsa-miR-4768-3p hsa-miR-483-5p hsa-miR-5006-5p hsa-miR-508-5p hsa-miR-5093 hsa-miR-5186 hsa-miR-548s hsa-miR-550a-3-5p hsa-miR-550a-5p hsa-miR-550b-2-5p hsa-miR-5699-3p hsa-miR-580-5p hsa-miR-6086
hsa-miR-6134 hsa-miR-615-3p hsa-miR-629-3p hsa-miR-6499-3p hsa-miR-6512-3p hsa-miR-6514-3p hsa-miR-6516-5p hsa-miR-652-3p hsa-miR-665 hsa-miR-6720-5p hsa-miR-6732-3p hsa-miR-6736-3p hsa-miR-6742-3p hsa-miR-6756-3p hsa-miR-6763-5p hsa-miR-6783-3p hsa-miR-6783-5p hsa-miR-6785-5p hsa-miR-6811-3p hsa-miR-6825-5p hsa-miR-6832-3p hsa-miR-6840-3p hsa-miR-6849-3p hsa-miR-6851-5p hsa-miR-6852-5p
hsa-miR-6864-3p hsa-miR-6867-3p hsa-miR-6880-5p hsa-miR-6883-5p hsa-miR-7-5p hsa-miR-7106-5p hsa-miR-765 hsa-miR-766-3p hsa-miR-766-5p hsa-miR-7847-3p hsa-miR-7854-3p hsa-miR-7977 hsa-miR-8055 hsa-miR-8089 hsa-miR-92a-3p hsa-miR-939-3p hsa-miR-939-5p
